Organism: Homo sapiens
Source: Enrichr library DSigDB
Set type: genes related to a drug: targets, kinase assay hits, perturbation signatures and literature links
Resource: http://tanlab.ucdenver.edu/DSigDB/DSigDBv1.0/

Genes (40):
- CPT1A (carnitine palmitoyltransferase 1A)
- WRN (WRN RecQ like helicase)
- CYP1A2 (cytochrome P450 family 1 subfamily A member 2)
- NR1H4 (nuclear receptor subfamily 1 group H member 4)
- ALOX15 (arachidonate 15-lipoxygenase)
- IL4 (interleukin 4)
- FFAR1 (free fatty acid receptor 1)
- FADS1 (fatty acid desaturase 1)
- GCLC (glutamate-cysteine ligase catalytic subunit)
- RECQL (RecQ like helicase)
- CYP3A4 (cytochrome P450 family 3 subfamily A member 4)
- CYP24A1 (cytochrome P450 family 24 subfamily A member 1)
- EHMT2 (euchromatic histone lysine methyltransferase 2)
- VDR (vitamin D receptor)
- HMOX1 (heme oxygenase 1)
- PPARA (peroxisome proliferator activated receptor alpha)
- KAT2A (lysine acetyltransferase 2A)
- NFE2L2 (NFE2 like bZIP transcription factor 2)
- TDP1 (tyrosyl-DNA phosphodiesterase 1)
- POLI (DNA polymerase iota)
- POLK (DNA polymerase kappa)
- ALDH1A1 (aldehyde dehydrogenase 1 family member A1)
- HSD17B10 (hydroxysteroid 17-beta dehydrogenase 10)
- IL1B (interleukin 1 beta)
- PPARG (peroxisome proliferator activated receptor gamma)
- CYP2E1 (cytochrome P450 family 2 subfamily E member 1)
- MAPT (microtubule associated protein tau)
- RXRA (retinoid X receptor alpha)
- ATG4B (autophagy related 4B cysteine peptidase)
- KNG1 (kininogen 1)
- HSPB1 (heat shock protein family B (small) member 1)
- CYP2C9 (cytochrome P450 family 2 subfamily C member 9)
- GLS (glutaminase)
- PTGS2 (prostaglandin-endoperoxide synthase 2)
- ABCB11 (ATP binding cassette subfamily B member 11)
- POLH (DNA polymerase eta)
- ALOX15B (arachidonate 15-lipoxygenase type B)
- NR3C1 (nuclear receptor subfamily 3 group C member 1)
- CYP2C19 (cytochrome P450 family 2 subfamily C member 19)
- PPARD (peroxisome proliferator activated receptor delta)

Gene list: linolenic acid CTD 00007213
